Organism: Homo sapiens
Source: Harmonizome dataset GO Biological Process Annotations 2015
Set type: biological process

Genes (26):
ANK3, BAD, CUX2, DLG4, DRD4, GLRX, GRIN1, NETO1, NLGN1, NLGN2, NLGN3, NRXN1, PIAS3, PRKCZ, PTEN, PTK2B, RELN, RIMS1, RIMS2, SHANK1, SHANK3, SLC34A1, STOML2, STX1A, STX1B,
UCN3

Set: positive regulation of membrane potential
Any process that activates or increases the frequency, rate or extent of establishment or extent of a membrane potential, the electric potential existing across any membrane arising from charges in the membrane itself and from the charges present in the media on either side of the membrane. (Gene Ontology, GO_0045838)
Link: http://amigo.geneontology.org/amigo/term/GO:0045838
